Organism: Homo sapiens
Source: Harmonizome
Phenotype-causing gene mutations of human phenotypes from disease knowledgebases

## ambiguous genitalia, female
Ambiguous genitalia in an individual with XX genetic gender. (Human Phenotype Ontology, HP_0000061)
Genes: CYP11B1, DHCR24, MKS1, TBX15, TNXB, WT1

## abnormality of the proximal phalanx of the 5th finger
Abnormality of the proximal phalanx of the little (5th) finger. (Human Phenotype Ontology, HP_0009150)
Genes: NOG

## hodgkin lymphoma
A lymphoma that is marked by the presence of a type of cell called the Reed-Sternberg cell. (Human Disease Ontology, DOID_8567)
Genes: ATM, DKC1, KLHDC8B

## premature fusion of phalangeal epiphyses
Fusion of the epiphysis and metaphysis of one or more phalanges prior to the normal age or stage of growth. (Human Phenotype Ontology, HP_0006140)
Genes: MGP

## aplasia/hypoplasia of the nasal bone
Absence or underdevelopment of the nasal bone. (Human Phenotype Ontology, HP_0010940)
Genes: USH1G

## partial duplication of the phalanges of the hallux
Genes: CANT1

## immune dysregulation
Genes: FOXP3, LEPR

## hypoplastic philtrum
Underdevelopment of the philtrum. (Human Phenotype Ontology, HP_0005326)
Genes: PTCH1

## total anomalous pulmonary venous return
Genes: DHCR24

## scalp hair loss
Genes: TP63

## recurrent staphylococcus aureus infections
Increased susceptibility to Staphylococcus aureus infections, as manifested by recurrent episodes of Staphylococcus aureus infection. (Human Phenotype Ontology, HP_0002726)
Genes: CYBA, CYBB, NCF1, NCF2, STAT3

## lower limb peromelia
Peromelia affecting only the lower limbs. That is, the distal parts of the leg are missing leading to stump formation. (Human Phenotype Ontology, HP_0009820)
Genes: LMBR1

## spontaneous hemolytic crises
Genes: GPI

## hypertrophic labia minora
Genes: KAT6B

## positive ferric chloride test
If positive, the ferric chloride test indicates an increased concentration of phenols in the urine or blood. (Human Phenotype Ontology, HP_0003612)
Genes: FTCD

## abnormality of the 2nd toe
An anomaly of the second toe. (Human Phenotype Ontology, HP_0010319)
Genes: BMP2, BMPR1B, GDF5

## abnormality of the fourth metatarsal bone
Genes: DCHS1, EZH2, FAT4, PHYH

## increased urinary taurine
Increased concentration of taurine in the urine. (Human Phenotype Ontology, HP_0003166)
Genes: MOCS1, MOCS2

## long proximal phalanx of finger
Increased length of the proximal phalanx of finger. (Human Phenotype Ontology, HP_0006127)
Genes: KIF22

## congenital finger flexion contractures
Multiple bent (flexed) finger joints that cannot be straightened actively or passively. (Human Phenotype Ontology, HP_0005879)
Genes: PIEZO2, PRG4

## decreased sweating due to autonomic dysfunction
Genes: LMNB1

## unossified vertebral bodies
A lack of ossification of the vertebral bodies. (Human Phenotype Ontology, HP_0004606)
Genes: ALPL, BMPER, TRIP11

## vitamin k deficiency
Genes: BAAT, EPHX1, TJP2

## cholesterol gallstones
Gallstones composed primarily of cholesterol, usually about 2-3 cm in length with an oval form and a yellow or green/brown color. (Human Phenotype Ontology, HP_0011980)
Genes: ABCB4

## small hypothenar eminence
Reduced muscle mass on the ulnar side of the palm, that is, reduction in size of the hypothenar eminence. (Human Phenotype Ontology, HP_0010487)
Genes: RPL11

## absent fingernail
Absence of a fingernail. (Human Phenotype Ontology, HP_0001817)
Genes: ARID1A, PORCN

## flattened femoral head
An abnormally flattened femoral head. (Human Phenotype Ontology, HP_0008812)
Genes: RAB33B

## abnormality of the vertebral spinous processes
Genes: LBR

## late-onset distal muscle weakness
Genes: ACTA1, MYOT, NEB, TNPO3

## elevated maternal serum alpha-fetoprotein
An elevation of alpha-feto protein in the maternal serum. (Human Phenotype Ontology, HP_0005984)
Genes: ITGA6, ITGB4, OCRL


Collection: HPO Gene-Disease Associations
